Organism: Homo sapiens
Source: Enrichr library Pfam InterPro Domains
Set type: genes whose proteins contain a domain or belong to a family
Resource: ftp://ftp.ebi.ac.uk/pub/databases/interpro/

Genes (20):
HLA-A, HFE, ULBP1, HLA-A29.1, HLA-B, RAET1L, IPR001039, RAET1G, MICA, RAET1E, MICB, HLA-C, MR1, ULBP3, LOC100133382, CD1A, HLA-G, AZGP1, FCGRT, ULBP2

Gene list: MHC I alpha A1A2
